# G protein-coupled receptor internalization

Organism: Caenorhabditis elegans
Source: Gene Ontology annotations
Aspect: biological process
Evidence codes: IBA biological aspect of ancestor

The process that results in the uptake of a G protein-coupled receptor into an endocytic vesicle.

Genes annotated directly (1):
- arr-1 (Beta-arrestin arr-1): involved in, IBA

Identifier: GO:0002031
Synonyms: G-protein coupled receptor internalization
Parent terms: is a receptor internalization; part of desensitization of G protein-coupled receptor signaling pathway
